Organism: Homo sapiens
Source: DGIdb

Targets (4):
- NFE2L2 (NFE2 like bZIP transcription factor 2): DTC
- SIRT1 (sirtuin 1): DTC
- KCNH2 (potassium voltage-gated channel subfamily H member 2): activator; GuideToPharmacology
- NR1I2 (nuclear receptor subfamily 1 group I member 2): DTC

Compound: GINSENOSIDE RG3
